Gene set: FOXO1 Signaling
Species: Homo sapiens
Database: Enrichr library Elsevier Pathway Collection
Set type: genes taking part in a curated pathway
Resource: http://www.transgene.ru/disease-pathways/

Genes (44):
PTK2, IL6ST, JAK2, RAF1, GADD45A, CCND1, INS, GAB1, SH2B1, SHC1, EGFR, MAP2K1, IL6, XPO1, IRS1, GRB2, ERBB2, CCND2, AKT1, MAPK3, SOD2, MAPK1, PDPK1, IRS2, SRC,
STAT3, EGF, MAP2K2, PCK2, SGK1, IL6R, SIRT1, FOXO1, INSR, KRAS, IGF1R, SOS1, BCL2L11, G6PC1, CASP3, SH2B2, PPARG, MTDH, JAK1
